Disease: juvenile spinal muscular atrophy
Species: Rattus norvegicus
Database: Alliance of Genome Resources disease annotations
Description: A childhood spinal muscular atrophy that has age of onset after 18 months and is characterized by muscle weakness after early childhood and the ability to stand and walk and that has material basis in homozygous or compound heterozygous mutation in the SMN1 gene on chromosome 5q13.
Identifier: DOID:12376
Synonyms: juvenile muscular atrophy; Kugelberg-Welander disease; Kugelberg-Welander syndrome; KWS; SMA3; SMA III
Parent terms: is a childhood spinal muscular atrophy
Evidence codes: IEA electronic annotation

Associated genes (1):
- Smn1 (survival of motor neuron 1, telomeric): implicated via orthology, IEA based on SMN1 (Hsa), SMN2 (Hsa), Smn (Dme), Smn1 (Mmu)
